endoplasmic reticulum membrane fusion
Canis lupus familiaris, Gene Ontology annotations

The joining of 2 or more lipid bilayer membranes that surround the endoplasmic reticulum.

Identifier: GO:0016320
Synonyms: ER membrane fusion
Parent terms: is a endoplasmic reticulum organization; is a endoplasmic reticulum membrane organization; is a organelle membrane fusion
Aspect: biological process
Evidence codes: IEA electronic annotation

Genes annotated directly: involved in, IEA (4):
VCPIP1, ATL2, BNIP1, ATL1
